Curated Gene Ontology annotations of one organism
Evidence codes: EXP inferred from experiment; IDA direct assay; IMP mutant phenotype; ISS sequence or structural similarity

aristolochene synthase activity (molecular function, GO:0045483)
- prx2 (Aristolochene synthase): enables, EXP PMID:15186158; enables, EXP PMID:8440737

geranylgeranyl diphosphate synthase activity (molecular function, GO:0004311)
- PrDS (Conidiogenone synthase): enables, EXP PMID:30343633

hydrolase activity (molecular function, GO:0016787)
- mpaH (Type I acyl-CoA thioesterase mpaH): enables, ISS

ligase activity (molecular function, GO:0016874)
- PROQFM164_S04g000523 (Acyl-CoA ligase 891, peroxisomal): enables, ISS

methyltransferase activity (molecular function, GO:0008168)
- mpaG (O-methyltransferase mpaG): enables, ISS

monooxygenase activity (molecular function, GO:0004497)
- PrP450 (Conidiogenone synthase PrP450): enables, IDA PMID:30343633
- mpaDE (Cytochrome P450 monooxygenase mpaDE): enables, IMP PMID:26751579

oxidoreductase activity (molecular function, GO:0016491)
- mpaB (ER-bound oxygenase mpaB): enables, ISS

prenyltransferase activity (molecular function, GO:0004659)
- mpaA (Polyprenyl transferase mpaA): enables, IMP PMID:26751579

terpene synthase activity (molecular function, GO:0010333)
- PrDS: enables, IDA PMID:30343633

tryptophan dimethylallyltransferase activity (molecular function, GO:0050364)
- ifgA (Tryptophan dimethylallyltransferase ifgA): enables, ISS

conidiogenone biosynthetic process (biological process, GO:0140879)
- PrP450: acts upstream of or within, IDA PMID:30343633
- PrDS: acts upstream of or within, IDA PMID:30343633

detoxification of endogenously produced metabolite (biological process, GO:0140729)
- mpaF (Inosine-5'-monophosphate dehydrogenase): acts upstream of or within, ISS

mycophenolic acid biosynthetic process (biological process, GO:0140722)
- PROQFM164_S04g000523: acts upstream of or within, ISS
- mpaA: acts upstream of or within, IMP PMID:26751579
- mpaG: acts upstream of or within, ISS
- mpaH: acts upstream of or within, ISS
- mpaC (Non-reducing polyketide synthase mapC): acts upstream of or within, IMP PMID:26751579
- mpaB: acts upstream of or within, ISS
- mpaDE: acts upstream of or within, IMP PMID:26751579

Golgi apparatus (cellular component, GO:0005794)
- mpaA: is active in, ISS

Golgi membrane (cellular component, GO:0000139)
- mpaA: located in, ISS

cytosol (cellular component, GO:0005829)
- mpaG: is active in, ISS
- mpaC: is active in, ISS

endoplasmic reticulum membrane (cellular component, GO:0005789)
- mpaB: located in, ISS; is active in, ISS
- mpaDE: located in, ISS; is active in, ISS

nucleus (cellular component, GO:0005634)
- brlA (C2H2 type master regulator of conidiophore development brlA): located in, ISS
- abaA (Conidiophore development regulator abaA): located in, ISS

peroxisomal matrix (cellular component, GO:0005782)
- PROQFM164_S04g000523: located in, ISS; is active in, ISS
- mpaH: located in, ISS; is active in, ISS

Organism: Penicillium roqueforti FM164
